Organism: Mus musculus
Source: Enrichr library Allen Brain Atlas
Set type: genes expressed above or below the brain average in a brain structure
Resource: http://www.brain-map.org/

Up-regulated or higher (301):
Aadac, Acadvl, Acer3, Adam30, Adamts1, Adgrg1, Agrp, Aimp2, Akr1b10, Alppl2, Amigo2, Amy2b, Anapc4, Ankmy2, Hap1, Ar, Arg1, Arhgap27, Arhgap36, Arl10, Arl6, Asb4, Ascl1, Atoh1, Atp13a4,
Avil, Avp, Baiap3, Baz2b, Blcap, Brd3, Bsx, Bub3, C16ORF52, C17ORF80, C2ORF68, C5ORF42, Cadm1, Calcr, Camsap1, Cartpt, Cav3, Cbx5, Ccdc180, Ccdc78, Ccdc82, Ccn4, Cd200, Cd63, Cd8b1,
Cd99l2, Cdc7, Cdk20, Cdkn2c, Chek1, Clcc1, Cln3, Cnn2, Coq8b, Cpa1, Csn2, Ctxn2, Cul7, Cxcl10, Cyp26a1, Dcxr, Ddx19b, Ddx39a, Ddx39b, Derl2, Dlk1, Dlx1, Dnajc11, Donson, Dync2h1,
Ebf4, Ece2, Ecel1, Efcab9, Efna5, Enkur, Eno4, Epm2aip1, Eps8l1, Epx, Epyc, Erp29, Erp44, Esr1, Esyt3, Ets2, Fbxo10, Fezf1, Fhl1, Fkbp6, Foxb1, Foxj1, Foxl1, Frmpd2, Fscn2,
Fxyd6, Fzd5, G6pc1, Gabrg1, Gabrq, Gad2, Gal, Galr1, Gdpd2, Get1, Ghrhr, Gjd4, Gnai2, Gnb2, Golga5, Gpc3, Gpc4, Gpld1, Gpr101, Gpr35, Gpr50, Gpr87, Gpx3, Gpx6, Grb10,
Grik1, Grtp1, Gsx1, Gtf2h2, Gtf3c5, Ngb, Hand1, Hc, Hdac7, Hdc, Hesx1, Hoxb8, Hoxd10, Hrh4, Hsd3b7, Idh1, Ift81, Igbp1, Il13ra1, Il17f, Il27ra, Il4, Il4i1, Il4ra, Ints8,
Isl1, Itih3, KIAA1024L, Kmt5c, Kprp, Krt8, Lfng, Lims2, LOC728392, Lrrc36, Ly96, Magel2, Mapk15, Marcksl1, Mef2a, Mesd, Mest, Mettl1, Mlc1, Mmachc, Mpo, Mpzl2, Mthfr, Mttp, Mycbpap,
Mzf1, N4bp2, Ndn, Nenf, Ngfr, Nipal4, Nlrc5, Nlrx1, Nnat, Nol3, Npy2r, Nr2f2, Nr5a1, Nts, Odad4, Oprd1, Or9a2, Otp, Oxt, P2rx1, P3h3, Pak3, Parp8, Pbx1, Pcbp4,
Pcdh17, Pcsk1, Pcsk1n, Pdik1l, Peg10, Peli1, Pgr, Pgrmc1, Pitpnm1, Pla2g10, Plac1, Plagl1, Pmch, Pnoc, Podxl2, Pola1, Poldip3, Ppm1m, Prkcsh, Pkd1, Prmt2, Prpsap1, Prpsap2, Rabl2, Rbbp6,
Rcn1, Rftn1, Ripk3, Rnase9, Rnpc3, Rpl19, Rpl3l, Rps12, Rps21, Rps25, Rtl5, Rxfp3, S100pbp, Samsn1, Scg2, Sdc2, Sdc4, Sell, Sema4g, SERPINA1, Shisa2, Sigirr, Slc12a4, Slc5a11, Slc5a3,
Slc67a1, Slc6a11, Sox11, Spag16, Spcs2, Spink1, Spint2, Ssbp4, Ssh1, Ssr1, Stard3nl, Stxbp2, SULT1C3, Surf4, Syce1, Syt10, Sytl4, Tac2, Tbc1d10c, Tcea1, Tex22, Tfcp2, Thsd1, Timp1, Tm4sf20,
Tmed4, Tmem106c, Tmem176a, Tmem176b, Tmem183a, Tmem190, Tmx1, Tom1, Tra2b, Trh, Tsn, Tspan10, Ttll4, Ttll8, Txnip, Ufsp1, Usp11, Vat1, Vat1l, Vwa3a, Wdr6, Wsb1, Zcchc12, Zdbf2, Zfp57,
Zmym3

Down-regulated or lower (300):
Gnb5 Cog6 Pklr Insr Ppp1r14a Rabep1 Secisbp2l Nphp4 Lrig2 Tbl1xr1 Gspt1 Zkscan3 Ccdc91 Rhou Ints6l Rabgef1 Hcfc1r1 Shisa4 Acox3 Zfp322a Rdm1 Raver2 Sort1 Selenbp1 Traf2
Cpeb1 Tlk1 Zfp93 Sytl1 Wdr70 Cdv3 Coxfa4 Pgs1 Arb2a Krt222 Gpr155 Myo6 Psmd9 Pls1 Mphosph9 Ube3c Asprv1 Exoc6b Ccni Star Gpr152 Zbtb7a Eef1akmt1 Kcnj11 Usp5
Ica1 Fcer1a Tmem81 Dstyk Rnf157 Msh3 C1ORF216 Rpa1 Cyth3 Ddx21 Septin2 Timm8a1 Nrk Trak1 Vcpip1 Tatdn1 Mix23 Rasgrp4 Hoxd1 Nr1h2 Rxfp4 Tusc1 Abhd6 Cpap Cytl1
Ncapd3 Yipf2 Ccdc102a Ehd1 Mob2 UQCRHL Serf2 Pygo2 Esf1 Ifi204 Mrs2 Appl1 Kcnd1 Suds3 Capn1 Ugt1a6a Mrpl49 Ltb Spa17 Eloa Ccdc85b Kcnk1 Snf8 Npm2 Sh3pxd2a
Siae Fut2 Bdp1 Impa1 Flt4 C9ORF156 Micu1 Acer2 Pdhx Catsper2 Pyroxd1 Smcr8 Pdzd2 Ncapd2 Uggt1 Evx2 Erf Aqp11 Mon1a Ctr9 Ebag9 Arhgef2 Asap1 Rwdd1 Asxl1
Naif1 Cep43 Tff1 Map1lc3a Pnpla7 Iffo1 Rab3ip Tmem184c Afap1 Patj Ccdc43 Polr2j C11ORF87 Ube2g1 Adcy9 Kctd15 Cpeb3 Cntn2 Taldo1 Ccdc93 Atp5mg Gtf2h5 Me3 Kmt5a Atg9a
Slc20a1 Nsmce2 Igf1r Krt77 Dhx37 Hps3 Lysmd2 Paip1 Sec14l4 Rgs6 Irf9 Hexa Sntn Acox2 Capn3 Ppp1cb Apobec2 Ppp2r2a C4ORF19 Lrp12 Zfp212 Drg2 Eml1 Acvr1 Ttc33
Eppk1 Apbb2 C1ORF159 Elp4 Il12b Dexi Bag5 Nploc4 Atg4c Nkiras1 Eral1 Cenpw Abca5 Add3 Hectd3 Ckm Epn3 Glt1d1 Nsmce3 Klhl38 Ndufa3 Larp6 Pgp Tmem170 Ndufb3
Jsrp1 Adamts17 Ankrd12 Asap2 Cyp2r1 Siah2 Mllt6 Ppm1h Mbd1 Kctd3 C15ORF59 Trim37 Cds1 Diras2 Kcnq2 Kyat3 Blnk Eno1 Ppm1k Polg Lin7b C1qtnf5 Pcdhb8 Tradd Ttc23
Arl6ip4 Ccdc87 Polr1b Mybl2 Gnal Supv3l1 Ranbp17 Braf Gucy1a2 Stx8 Mark1 Glrx5 Dnaaf10 Tmem151b Prrt3 Ppp2r3c Klhdc7a Itgb4 Coro1b Acbd5 Timm10 C12ORF5 Mlxip C6ORF106 Kcnj3
Rgp1 Cbx8 Sypl1 Cgn Ubxn8 Atpaf1 KIAA0586 Zfp629 Ttc9 Med24 Trnau1ap Ehd3 Necab3 Rbfa Cpd Wwp1 Scn8a Stap1 Ndufb6 Tfap4 Trnp1 C14ORF169 Fes Tgfbr3 Pccb
Epm2a Samm50 Stk39 Ttc39b Tomm22 Kcna6 KIAA1522 Mrpl3 Parg Tlx3 Itsn2 Sun2 Tmem63b EIF2S3 Gramd1b Agap3 Sec23ip pc Ttll7 Unc50 Sall2 Robo3 Ythdc2 Sgf29 Kcnc3

Gene set: Periventricular region
